Organism: Ambystoma mexicanum
Source: singleCellBase
Tissue: Limb

Markers, PMID 30262634 (1):
Gzmb

Cell type: Cluster 7, Limb
Papers: Single-cell analysis uncovers convergence of cell identities during axolotl limb regeneration
